Organism: Mus musculus
Source: miEAA, GO Annotations indirect mature

microRNAs (68):
- mmu-let-7a-5p
- mmu-let-7b-5p
- mmu-let-7c-5p
- mmu-let-7d-5p
- mmu-let-7e-5p
- mmu-let-7f-5p
- mmu-let-7g-5p
- mmu-let-7i-5p
- mmu-miR-101a-3p
- mmu-miR-10a-5p
- mmu-miR-10b-5p
- mmu-miR-1195
- mmu-miR-1198-5p
- mmu-miR-1199-5p
- mmu-miR-122-5p
- mmu-miR-124-3p
- mmu-miR-137-3p
- mmu-miR-138-5p
- mmu-miR-149-5p
- mmu-miR-155-3p
- mmu-miR-155-5p
- mmu-miR-15a-5p
- mmu-miR-17-5p
- mmu-miR-181a-5p
- mmu-miR-185-5p
- mmu-miR-1894-5p
- mmu-miR-190a-5p
- mmu-miR-1943-5p
- mmu-miR-1961
- mmu-miR-196a-5p
- mmu-miR-19b-3p
- mmu-miR-202-3p
- mmu-miR-203-3p
- mmu-miR-24-3p
- mmu-miR-26a-5p
- mmu-miR-290a-5p
- mmu-miR-292a-5p
- mmu-miR-297a-5p
- mmu-miR-301b-3p
- mmu-miR-3072-3p
- mmu-miR-3082-5p
- mmu-miR-3089-5p
- mmu-miR-30b-5p
- mmu-miR-30e-5p
- mmu-miR-325-3p
- mmu-miR-33-5p
- mmu-miR-339-5p
- mmu-miR-340-5p
- mmu-miR-344d-3p
- mmu-miR-344e-3p
- mmu-miR-3473a
- mmu-miR-3473c
- mmu-miR-34b-5p
- mmu-miR-410-3p
- mmu-miR-425-5p
- mmu-miR-467f
- mmu-miR-483-5p
- mmu-miR-541-5p
- mmu-miR-665-3p
- mmu-miR-669m-3p
- mmu-miR-706
- mmu-miR-741-3p
- mmu-miR-758-3p
- mmu-miR-7b-5p
- mmu-miR-804
- mmu-miR-882
- mmu-miR-9-5p
- mmu-miR-98-5p

microRNA set: negative regulation of receptor signaling pathway via JAK-STAT (GO:0046426)
